Tumor cells, Epithelium
Mus musculus, singleCellBase

Papers: Endothelial miR-30c suppresses tumor growth via inhibition of TGF-beta-induced Serpine1
Tissue: Epithelium

Markers, PMID 30855280 (2):
Krt16, Krt8
